Spleen-cd141-positive Myeloid Dendritic Cell
Homo sapiens, Enrichr library Tabula Sapiens

Set type: marker genes of a cell type
Resource: https://tabula-sapiens-portal.ds.czbiohub.org/

Genes (100):
RPL23A, RPS4X, HERPUD1, RPL34, RPS8, RPL3, VIM, GPX1, EIF1, RPL6, B2M, RPL18, RPL21, RPL8, S100B, RPLP2, RPL27A, RPS2, RPS9, RPL37A, RPS15, CD74, RPS28, MT-CO3, CST3,
RPS29, RPS3, RPS11, MT-CO2, HLA-B, RPL15, RPL26, RPL14, RPL18A, SRGN, MT-ND3, TPT1, H3-3B, RPL29, RPL37, FTH1, TMSB4X, RPS14, FAU, RPL11, RPS18, AREG, RPL10A, ACTG1, C1QA,
C1QB, RPS13, PTMA, RPS27, RPS24, FTL, MT-CYB, RPL30, HLA-DRB1, LYZ, RPL39, MT-ND1, RPS19, RPL5, MT-ND4, RPS26, RPL38, TMSB10, HLA-DRA, RPS7, RPL12, RPS15A, RPLP1, RPSA, RACK1,
RPS23, RPS16, RPS27A, RPS25, NACA, RPL7A, RPL28, RPL36, RPS20, EEF1A1, RPS6, MT-ATP6, RPS3A, RPL13A, UBA52, RPL41, CEBPD, HLA-DPA1, RPL9, RPL19, RPL35A, MT-CO1, ATP5F1E, RPL32, RPS21
